Organism: Mus musculus (genes given as human orthologs)
Source: Harmonizome dataset MPO Gene-Phenotype Associations
Set type: phenotype
Association: gene-phenotype associations from phenotyping studies of knockout mice
Measurement: association by various assays depending on phenotype

Genes (40):
MNX1, LHX5, L1CAM, FEZF2, NRP2, VAX1, ENAH, NR4A3, ROBO1, EPHA8, BHLHE22, VAX2, KLF7, BMPR1B, SEMA3F, MYCBP2, EFNB2, NR2F1, EPHB2, TUBB3, ROBO3, GAP43, ROBO2, DCLK1, CNTN1,
PLXNA3, CELSR3, EN1, CRPPA, EPHA4, PRDM8, PLXNA4, NRP1, NKX2-8, HOXB1, DCC, MAPK8IP3, NGFR, SOX10, GATA3

Set: abnormal axon guidance
defect in the signaling mechanisms that allow precise navigation and connections of axonal growth cones to effector tissues (Mammalian Phenotype Ontology, MP_0002961)
Link: http://www.informatics.jax.org/searches/Phat.cgi?id=MP:0002961
